Organism: Homo sapiens
Source: miEAA, miRWalk GO mature

microRNAs (147):
- hsa-miR-223-3p
- hsa-miR-548d-3p
- hsa-miR-425-5p
- hsa-miR-155-5p
- hsa-miR-19b-1-5p
- hsa-miR-186-5p
- hsa-miR-1180-3p
- hsa-miR-199a-5p
- hsa-miR-146a-5p
- hsa-miR-27a-3p
- hsa-miR-124-3p
- hsa-miR-335-5p
- hsa-miR-375-3p
- hsa-miR-23b-3p
- hsa-miR-126-3p
- hsa-let-7e-5p
- hsa-miR-222-3p
- hsa-miR-22-3p
- hsa-miR-10a-5p
- hsa-miR-125a-5p
- hsa-miR-101-3p
- hsa-miR-98-5p
- hsa-miR-320a-3p
- hsa-miR-128-3p
- hsa-miR-141-3p
- hsa-miR-30a-5p
- hsa-miR-324-5p
- hsa-miR-326
- hsa-miR-142-3p
- hsa-miR-33a-5p
- hsa-miR-542-5p
- hsa-miR-376a-3p
- hsa-miR-196a-5p
- hsa-miR-34a-5p
- hsa-miR-181b-5p
- hsa-miR-301b-3p
- hsa-miR-383-5p
- hsa-miR-497-5p
- hsa-miR-204-5p
- hsa-miR-106b-5p
- hsa-miR-93-3p
- hsa-miR-20a-5p
- hsa-miR-93-5p
- hsa-miR-103a-3p
- hsa-miR-744-5p
- hsa-miR-145-5p
- hsa-miR-185-5p
- hsa-miR-140-5p
- hsa-miR-194-5p
- hsa-miR-139-5p
- hsa-miR-15b-5p
- hsa-miR-19a-3p
- hsa-miR-346
- hsa-miR-340-5p
- hsa-miR-1303
- hsa-miR-9-5p
- hsa-miR-758-3p
- hsa-miR-152-3p
- hsa-miR-449a
- hsa-let-7d-5p
- hsa-let-7b-5p
- hsa-miR-378a-3p
- hsa-miR-99a-5p
- hsa-miR-100-5p
- hsa-miR-200c-3p
- hsa-miR-296-3p
- hsa-miR-16-5p
- hsa-miR-339-5p
- hsa-miR-130a-3p
- hsa-miR-424-5p
- hsa-miR-372-3p
- hsa-miR-15a-5p
- hsa-miR-195-5p
- hsa-miR-423-3p
- hsa-miR-140-3p
- hsa-miR-519a-3p
- hsa-miR-221-3p
- hsa-miR-562
- hsa-miR-200a-3p
- hsa-miR-215-5p
- hsa-miR-199a-3p
- hsa-miR-302d-3p
- hsa-miR-615-3p
- hsa-miR-205-5p
- hsa-miR-455-3p
- hsa-miR-324-3p
- hsa-miR-182-5p
- hsa-miR-149-5p
- hsa-miR-135a-5p
- hsa-miR-106a-5p
- hsa-miR-200b-3p
- hsa-miR-197-3p
- hsa-miR-484
- hsa-miR-17-5p
- hsa-miR-30c-1-3p
- hsa-miR-34b-5p
- hsa-miR-505-5p
- hsa-miR-183-5p
- hsa-miR-214-3p
- hsa-miR-429
- hsa-miR-559
- hsa-let-7f-5p
- hsa-miR-193b-3p
- hsa-miR-503-5p
- hsa-miR-376c-3p
- hsa-miR-30b-5p
- hsa-miR-133a-3p
- hsa-miR-26b-5p
- hsa-miR-92a-3p
- hsa-miR-99b-5p
- hsa-let-7c-5p
- hsa-miR-29a-3p
- hsa-miR-96-5p
- hsa-miR-320c
- hsa-miR-376a-5p
- hsa-miR-181c-5p
- hsa-miR-30c-5p
- hsa-miR-26a-2-3p
- hsa-miR-7-5p
- hsa-miR-203a-3p
- hsa-miR-25-3p
- hsa-miR-34c-5p
- hsa-miR-138-5p
- hsa-miR-125b-5p
- hsa-miR-24-3p
- hsa-miR-181a-5p
- hsa-miR-26a-5p
- hsa-miR-206
- hsa-miR-133b
- hsa-miR-34b-3p
- hsa-miR-224-5p
- hsa-miR-192-5p
- hsa-miR-19b-3p
- hsa-miR-331-3p
- hsa-miR-130b-5p
- hsa-let-7a-5p
- hsa-miR-449b-5p
- hsa-miR-130b-3p
- hsa-miR-342-3p
- hsa-miR-148a-3p
- hsa-miR-122-5p
- hsa-miR-1-3p
- hsa-miR-31-5p
- hsa-miR-21-5p
- hsa-miR-199b-5p
- hsa-miR-146b-5p
- hsa-miR-1226-3p

microRNA set: GO0004713 protein tyrosine kinase activity
